Relations of Homo sapiens BCAT2 in curated interaction databases, through Pathway Commons

BCAT2 interacts with ALDOA (BioGRID) [PMID 21988832]; APP (BioGRID) [PMID 21832049]; BIN1 (IntAct) [PMID 31413325]; C11orf54 (BioGRID) [PMID 26344197]; CAT (BioGRID) [PMID 26344197]; CELA3B (BioGRID) [PMID 33961781]; CREB3 (BioGRID) [PMID 21988832]; CREBBP (BioGRID) [PMID 32467562]; EEF2KMT (IntAct/BioGRID) [PMID 26186194, 28514442, 33961781]; ETFA (BioGRID) [PMID 26344197]; HNF4A (BIND) [PMID 14988562]; HNRNPH1 (BioGRID) [PMID 26760575]; HSPD1 (IntAct/BioGRID) [PMID 28514442, 29568061, 33961781]; IMPDH1 (BioGRID) [PMID 33961781]; NDUFB9 (BioGRID) [PMID 33961781]; NDUFS6 (IntAct/BioGRID) [PMID 28514442, 33961781]; NIT1 (IntAct/BioGRID) [PMID 28514442, 33961781]; PEA15 (IntAct/BioGRID) [PMID 30021884]; PRKN (BioGRID) [PMID 35256949]; PTGDS (BioGRID) [PMID 21988832]; RAB7A (BioGRID) [PMID 34432599]; SIRT4 (BioGRID) [PMID 32467562]; TRIM25 (BioGRID) [PMID 29117863]; TRIM67 (BioGRID) [PMID 36215168]; UFM1 (BioGRID) [PMID 26344197].
BCAT2 interacts with USP1 (BioGRID) [PMID 35663242]; YBEY (IntAct/BioGRID) [PMID 28514442, 33961781].